# porencephaly

Organism: Homo sapiens
Source: Alliance of Genome Resources disease annotations
Evidence codes: IAGP association of genotype and phenotype; IEA electronic annotation

A brain disease that is characterized by encephalomalacia and cystic brain lesions.

Associated genes (2):
- COL4A1 (collagen type IV alpha 1 chain): implicated via orthology, IEA based on Col4a1 (Mmu)
- COL4A2 (collagen type IV alpha 2 chain): implicated, IAGP PMID:26708157

Identifier: DOID:0060263
Synonyms: ADT1P; congenital porencephaly; developmental porencephaly; encephaloclastic porencephaly; familial porencephalic white matter disease; Familial Porencephaly
Parent terms: is a microcephaly; is a Malformations of Cortical Development, Group III
Child terms with annotated genes: autosomal dominant brain small vessel disease 2A (1)
